neonatal lethality, incomplete penetrance
Mus musculus, Mouse Genome Informatics, Mammalian Phenotype annotations of single-gene genotypes

the appearance of lower than Mendelian ratios of organisms of a given genotype due to death of some, but not all of the organisms within the neonatal period after birth (Mus: P0)

Identifier: MP:0011088
Synonyms: partial neonatal lethality
Parent terms: is a neonatal lethality; is a perinatal lethality, incomplete penetrance

Genes whose perturbation gives this phenotype (312):
- Abl1: Abl1<tm1Mlg>/Abl1<tm1Mlg> PMID:20080568; Abl1<tm2.2Goff>/Abl1<tm2.2Goff> PMID:20980600
- Ackr3: Ackr3<tm1.1Fma>/Ackr3<tm1.1Fma> PMID:17804806
- Ada: Ada<tm1Vlr>/Ada<tm1Vlr> PMID:7670465
- Adam17: Adam17<tm1.2Wesh>/Adam17<tm1.2Wesh> PMID:24142516
- Adam22: Adam22<tm1Sag>/Adam22<tm1Sag> PMID:21068328
- Adnp: Adnp<em1Goz>/Adnp<+> PMID:34865853
- Adra2b: Adra2b<tm1Gsb>/Adra2b<tm1Gsb> PMID:20729197
- Adtrp: Adtrp<tm1.1Clu>/Adtrp<tm1.1Clu> PMID:30571485
- Aff4: Aff4<tm1Nosa>/Aff4<tm1Nosa> PMID:16024815
- Alk: Alk<tm2.1Ics>/Alk<tm2.1Ics> PMID:24811761
- Alx3: Alx3<tm1Hubr>/Alx3<tm1Hubr> PMID:20534379
- Alx4: Alx4<M1Yzcm>/Alx4<M1Yzcm> PMID:23979902
- Ank1: Ank1<MRI23420>/Ank1<MRI23420> PMID:22723917
- Ank2: Ank2<tm1Bnt>/Ank2<tm1Bnt> PMID:9832558
- Ano6: Ano6<tm1Avor>/Ano6<tm1Avor> PMID:22936354
- Ap3b1: Ap3b1<pe>/Ap3b1<pe>
- Arhgap1: Arhgap1<tm1Yizh>/Arhgap1<tm1Yizh> PMID:17227869
- Arid5b: Arid5b<tm1Whit>/Arid5b<tm1Whit> PMID:14651970; Arid5b<tm1Whit>/Arid5b<+> PMID:14651970
- Asxl1: Asxl1<tm1.1Mjxu>/Asxl1<tm1.1Mjxu> PMID:24255920
- Atf5: Atf5<tm1Mrgr>/Atf5<tm1Mrgr> PMID:23090999
- Atox1 (antioxidant 1 copper chaperone): Atox1<Gt(IRESBetageo)3Pgr>/Atox1<Gt(IRESBetageo)3Pgr> PMID:11391006
- Atp2a2: Atp2a2<tm1Fwuy>/Atp2a2<tm1Fwuy> PMID:11679415
- Atxn1l: Atxn1l<tm2.1Hzo>/Atxn1l<tm2.1Hzo> PMID:22014525
- Axd: Axd/Axd<+> PMID:2218945
- Azin1: Azin1<Gt(Ayu17-689)Imeg>/Azin1<Gt(Ayu17-689)Imeg> PMID:19077035
- B3gnt5: B3gnt5<tm1Big>/B3gnt5<tm1Big> PMID:21087515; B3gnt5<tm2.1Big>/B3gnt5<tm2.1Big> PMID:21087515
- B4galt1: B4galt1<tm1Shur>/B4galt1<tm1Shur> PMID:9013935
- Blmh: Blmh<tm1Geh>/Blmh<tm1Geh> PMID:10200322
- Bmp7 (bone morphogenetic protein 7): Bmp7<tm1Rob>/Bmp7<tm1Rob> PMID:7590254; Bmp7<Tg(BCL2)114Cro>/Bmp7<Tg(BCL2)114Cro> PMID:9013703
- Brca2: Brca2<tm1Cam>/Brca2<tm1Cam> PMID:9537225
- Cacna1a: Cacna1a<smrl>/Cacna1a<smrl>
- Cald1 (caldesmon 1): Cald1<tm1Claw>/Cald1<tm1Claw> PMID:15823561
- Card14: Card14<em9Lutzy>/Card14<em9Lutzy> PMID:29689250
- Cbl: Cbl<tm2Wlan>/Cbl<tm2Wlan> PMID:16211006
- Cbx2: Cbx2<tm1Cim>/Cbx2<tm1Cim> PMID:9043087
- Cc2d1a: Cc2d1a<tm1Bisu>/Cc2d1a<tm1Bisu> PMID:22375002
- Cdkn1c: Cdkn1c<tm1Bbd>/Cdkn1c<tm1Bbd> PMID:9136926; Cdkn1c<tm1Kat>/Cdkn1c<tm1Kat> PMID:10731669; Cdkn1c<tm1Bbd>/Cdkn1c<+> PMID:9136926; 2 more
- Cdon: Cdon<tm1Rsk>/Cdon<tm1Rsk> PMID:12620190; Cdon<tm2Rsk>/Cdon<tm2Rsk> PMID:12620190
- Cebpa: Cebpa<tm1Kgx>/Cebpa<tm1Kgx> PMID:8798745
- Cebpb: Cebpb<tm1Kish>/Cebpb<tm1Kish> PMID:9405372
- Cebpg: Cebpg<tm1Aki>/Cebpg<tm1Aki> PMID:10587348
- Celf2: Celf2<tm1.1Yjin>/Celf2<tm1.1Yjin> PMID:27253061
- Celf4: Celf4<Ff>/Celf4<Ff> PMID:17677002
- Chd4: Chd4<em1Flc>/Chd4<em1Flc> PMID:37254794
- Cited1: Cited1<tm1Dunw>/Y PMID:14673158; Cited1<tm1Dunw>/Cited1<tm1Dunw> PMID:14673158; Cited1<tm1Dunw>/Cited1<+> PMID:14673158
- cl: cl/cl
- Clec1b: Clec1b<tm1.2Arte>/Clec1b<tm1.2Arte> PMID:20695981; Clec1b<tm1.2Arte>/Clec1b<tm1.2Arte> PMID:22186994
- Clptm1l: Clptm1l<tm1d(EUCOMM)Wtsi>/Clptm1l<tm1d(EUCOMM)Wtsi> PMID:30042348
- Cnbp: Cnbp<m1Hrb>/Cnbp<+> PMID:12588852
- Cnga2: Cnga2<tm1Gvr>/Cnga2<tm1Gvr> PMID:9636130; Cnga2<tm1Gvr>/Y PMID:9636130; Cnga2<tm1Gvr>/Y PMID:10531436
- Col1a1: Col1a1<tm1.1Jcm>/Col1a1<+> PMID:10608859
- Col2a1 (collagen, type II, alpha 1): Col2a1<tm1Prc>/Col2a1<+> PMID:7590256; Col2a1<tm1(SOX9)Crm>/Col2a1<+> PMID:15132997
- Col5a2: Col5a2<tm1Rmz>/Col5a2<tm1Rmz> PMID:7704020
- Cpeb4: Cpeb4<tm1a(EUCOMM)Wtsi>/Cpeb4<tm1a(EUCOMM)Wtsi> PMID:27381259
- Csad: Csad<Gt(XP0392)Wtsi>/Csad<Gt(XP0392)Wtsi> PMID:24639894
- Ctnna2: Ctnna2<tm1Mta>/Ctnna2<tm1Mta> PMID:12123610
- Cux1 (cut-like homeobox 1): Cux1<tm1Mbu>/Cux1<tm1Mbu> PMID:11544187; Cux1<tm1Rhsc>/Cux1<tm1Rhsc> PMID:11739170
- Cyp11a1: Cyp11a1<tm1Bcc>/Cyp11a1<tm1Bcc> PMID:12145347
- Cyp1a2: Cyp1a2<tm1Gonz>/Cyp1a2<tm1Gonz> PMID:7761462
- Daam1: Daam1<Gt(RRT390)Byg>/Daam1<Gt(RRT390)Byg> PMID:21177343
- Dact1: Dact1<tm1.1Bnrc>/Dact1<tm1.1Bnrc> PMID:19701191; Dact1<tm1Yegc>/Dact1<tm1Yegc> PMID:20145239
- Dand5: Dand5<tm1Belo>/Dand5<tm1Belo> PMID:15466485
- Dbh: Dbh<tm1Rpa>/Dbh<tm1Rpa> PMID:7715704
- Deaf1: Deaf1<tm1Sho>/Deaf1<tm1Sho> PMID:14966286
- Del(7Ube3a-Snrpn)1Alb: Del(7Ube3a-Snrpn)1Alb/+ PMID:16754645
- Derl2 (Der1-like domain family, member 2): Derl2<tm1.2Hpl>/Derl2<tm1.2Hpl> PMID:21220515
- Dh: Dh/Dh<+> PMID:14444358
- Dlk1: Dlk1<tm1Hsul>/Dlk1<tm1Hsul> PMID:12101250
- dm: dm/dm
- Dmrta2: Dmrta2<tm1Ejbd>/Dmrta2<tm1Ejbd> PMID:22923088
- Dnaaf4: Dnaaf4<b2b811.1Clo>/Dnaaf4<b2b811.1Clo> PMID:23872636
- Dnm2: Dnm2<tm1.1Ics>/Dnm2<tm1.1Ics> PMID:20858595
- Dnmt3b: Dnmt3b<tm7Enl>/Dnmt3b<tm7Enl> PMID:16501171; Dnmt3b<tm6Enl>/Dnmt3b<tm7Enl> PMID:16501171; Dnmt3b<tm6Enl>/Dnmt3b<tm6Enl> PMID:16501171; 1 more
- Dpp9: Dpp9<tm1.1Mdg>/Dpp9<tm1.1Mdg> PMID:24223149; Dpp9<tm1.1Mdg>/Dpp9<+> PMID:24223149
- Dscam: Dscam<tm1.1Kzy>/Dscam<tm1.1Kzy> PMID:19261893
- Eef2 (eukaryotic translation elongation factor 2): Eef2<tm1.1Lepp>/Eef2<tm1.1Lepp> PMID:22869748
- Efnb1: Efnb1<tm1Rha>/Y PMID:12919674; Efnb1<tm1Rha>/Efnb1<tm1Rha> PMID:12919674; Efnb1<tm1.1Rha>/Efnb1<tm1.1Rha> PMID:12919674
- Eftud2: Eftud2<em1Lajm>/Eftud2<+> PMID:31276534
- Egr2: Egr2<tm1Grid>/Egr2<tm1Grid> PMID:8224839
- Eid1: Eid1<em1Gpt>/Eid1<em1Gpt> PMID:30926163
- F10: F10<tm1Edr>/F10<tm1Edr> PMID:10739370
- F3: F3<tm1Dwr>/F3<tm1Dwr> PMID:15961065
- F5: F5<tm2Dgi>/F5<tm2Dgi> PMID:10829076
- F7: F7<tm1Pec>/F7<tm1Pec> PMID:9384381
- Far (first arch): Far/Far PMID:7440954
- Fbxo11: Fbxo11<Jf>/Fbxo11<Mutt> PMID:17035249
- Fbxw8: Fbxw8<Gt(RRT057)Byg>/Fbxw8<Gt(RRT057)Byg> PMID:17998335
- Fezf1: Fezf1<tm1Hibi>/Fezf1<tm1Hibi> PMID:16540508
- Fgf3: Fgf3<tm1Mrc>/Fgf3<tm1Mrc> PMID:8223243
- Fgfr3: Fgfr3<tm1.1(FGFR3*)Ytc>/Fgfr3<tm1.1(FGFR3*)Ytc> PMID:28230213
- Fkrp: Fkrp<tm1Itl>/Fkrp<tm1Itl> PMID:20675713
- Flnb: Flnb<Gt(RRF239)Byg>/Flnb<Gt(RRF239)Byg> PMID:17635842
- Fmc1: Fmc1<em1Aitn>/Fmc1<em1Aitn> PMID:29371327
- Fos (Fos proto-oncogene, AP-1 transcription factor subunit): Fos<tm1Pa>/Fos<tm1Pa> PMID:1423615
- Foxa2: Foxa2<tm1Dnl>/Foxa2<+> PMID:8069910
- Foxb1 (forkhead box B1): Foxb1<tm1Pgr>/Foxb1<tm1Pgr> PMID:9409663
- Foxf1: Foxf1<tm1Rhc>/Foxf1<+> PMID:11437453
- Frem2: Frem2<my-F11>/Frem2<my-F11> PMID:16087869
- Frrs1l: Frrs1l<tm1b(EUCOMM)Hmgu>/Frrs1l<tm1b(EUCOMM)Hmgu> PMID:30692144
- Fscn1: Fscn1<Gt(OST124903)Lex>/Fscn1<Gt(OST124903)Lex> PMID:19343791
- Fzd2: Fzd2<tm1.1Nat>/Fzd2<tm1.1Nat> PMID:20940229
- Gabrb3: Gabrb3<tm2.2Geh>/Gabrb3<tm2.2Geh> PMID:17927825
- Gas2l2: Gas2l2<tm1a(KOMP)Wtsi>/Gas2l2<tm1a(KOMP)Wtsi> PMID:30665704
- Gata4: Gata4<tm1.2Wtp>/Gata4<+> PMID:17069789
- Gfra1: Gfra1<tm1Rosl>/Gfra1<tm1Rosl> PMID:9697851
- Gga1: Gga1<Gt(AN0619)Wtsi>/Gga1<Gt(AN0619)Wtsi> PMID:22291915
- Gga2: Gga2<Gt(IST10483E10)Tigm>/Gga2<Gt(IST10483E10)Tigm> PMID:22291915
- Gga3: Gga3<Gt(RRC067)Byg>/Gga3<Gt(RRC067)Byg> PMID:22291915
- Gigyf2: Gigyf2<Gt(XH076)Byg>/Gigyf2<Gt(XH076)Byg> PMID:19744960
- Git1: Git1<tm1Bcb>/Git1<tm1Bcb> PMID:19273721
- Gja5: Gja5<tm1Paul>/Gja5<tm1Paul> PMID:12842919
- Gm26878: Gm26878<em1Psta>/Gm26878<em1Psta> PMID:28405742
- Gnao1: Gnao1<tm1Ejne>/Gnao1<tm1Ejne> PMID:9050846
- Gnaq (guanine nucleotide binding protein, alpha q polypeptide): Gnaq<tm1Soff>/Gnaq<tm1Soff> PMID:9296496; Gnaq<tm2.1Soff>/Gnaq<tm2.1Soff> PMID:11689889
- Gnas: Gnas<tm1Lsw>/Gnas<+> PMID:9671744; Gnas<tm1.1Plag>/Gnas<+> PMID:22253771; Gnas<tm1.2Plag>/Gnas<+> PMID:22253771
- Gpr4: Gpr4<tm1Witt>/Gpr4<tm1Witt> PMID:17145776
- Gprc5b: Gprc5b<tm1Yhir>/Gprc5b<tm1Yhir> PMID:21840300
- Grid2: Grid2<Lc-J>/Grid2<Lc-J> PMID:9271665
- Gsx1: Gsx1<tm1Ssp>/Gsx1<tm1Ssp> PMID:8631293
- Gtf2a1: Gtf2a1<tm1.1Jjdh>/Gtf2a1<tm1.1Jjdh> PMID:24176642
- Gucy1b1: Gucy1b1<tm1.1Frb>/Gucy1b1<tm1.1Frb> PMID:17452643
- Gusb: Gusb<tm4Sly>/Gusb<tm4Sly> PMID:12700165
- Gyg1: Gyg1<tm1a(KOMP)Wtsi>/Gyg1<tm1a(KOMP)Wtsi> PMID:28683291
- Gys1: Gys1<Gt(OST33395)Lex>/Gys1<Gt(OST33395)Lex> PMID:15282316
- H3f3a: H3f3a<Gt(ROSABetageo)14E7Ev>/H3f3a<Gt(ROSABetageo)14E7Ev> PMID:10556297
- Hapln1: Hapln1<tm1Nid>/Hapln1<tm1Nid> PMID:12732630
- Hba: Rhbdf1/Hba<tm1(RHBDF1/HBA)Ajhs>/Rhbdf1/Hba<tm1(RHBDF1/HBA)Ajhs> PMID:17218265
- Hdac8: Hdac8<tm1.2Eno>/Y PMID:19605684; Hdac8<tm1.2Eno>/Hdac8<tm1.2Eno> PMID:19605684; Hdac8<tm1.2Eno>/Hdac8<+> PMID:19605684
- Hesx1 (homeobox gene expressed in ES cells): Hesx1<tm1Icar>/Hesx1<tm1Icar> PMID:9620767
- Hltf: Hltf<tm1.2Geno>/Hltf<tm1.2Geno> PMID:23826137
- Hmx1: Hmx1<dmbo>/Hmx1<dmbo> PMID:19379485
- Hopx: Hopx<tm1.1Joe>/Hopx<tm1.1Joe> PMID:16510470
- Hoxa1 (homeobox A1): Hoxa1<tm1Rez>/Hoxa1<tm1Rez> PMID:15367676
- Hoxa5: Hoxa5<tm1Rob>/Hoxa5<tm1Rob> PMID:9441679; Hoxa5<tm1Ljea>/Hoxa5<tm1Ljea> PMID:17417799; Hoxa5<tm1.2Ljea>/Hoxa5<tm1.2Ljea> PMID:17417799
- Hoxb1 (homeobox B1): Hoxb1<tm1Brd>/Hoxb1<tm1Brd> PMID:8967950; Hoxb1<tm2Brd>/Hoxb1<tm2Brd> PMID:8967950; Hoxb1<tm2Mrc>/Hoxb1<tm2Mrc> PMID:8898234
- Hoxb2: Hoxb2<tm1Fmr>/Hoxb2<tm1Fmr> PMID:10230789; Hoxb2<tm1Mrc>/Hoxb2<tm1Mrc> PMID:9012503
- Hoxb3: Hoxb3<tm1Mrc>/Hoxb3<tm1Mrc> PMID:9441667
- Hoxb4: Hoxb4<tm1Nrm>/Hoxb4<tm1Nrm> PMID:11518511
- Hoxd: Hoxd<tm21(Hoxd11)Ddu>/Hoxd<tm21(Hoxd11)Ddu> PMID:18159948
- Id2: Id2<tm1Yyk>/Id2<tm1Yyk> PMID:10067894
- Igf1: Igf1<tm2Arge>/Igf1<tm2Arge> PMID:19033454
- Igf2r: Igf2r<tm1Stw>/Igf2r<+> PMID:8001817
- Irf6: Irf6<tm1Mjd>/Irf6<+> PMID:17041603
- Jun: Jun<tm5.1(Junb)Wag>/Jun<tm5.1(Junb)Wag> PMID:11818961
- Kcnq2: Kcnq2<tm1.1Naas>/Kcnq2<tm1.1Naas> PMID:18483067
- Kcnq3: Kcnq3<tm1.1Naas>/Kcnq3<tm1.1Naas> PMID:18483067
- Kdm5b: Kdm5b<Gt(RRO123)Byg>/Kdm5b<Gt(RRO123)Byg> PMID:24802759
- Kif1a: Kif1a<tm1Noh>/Kif1a<tm1Noh> PMID:9548721
- Kit (Kit proto-oncogene receptor tyrosine kinase): Kit<tm2Ber>/Kit<tm2Ber> PMID:15067126; Kit<tm2Ber>/Kit<+> PMID:15067126; Kit<W-36H>/Kit<W-36H>
- Klf3: Klf3<m1Cmhd>/Klf3<+> PMID:23874215
- Kmt2e: Kmt2e<tm1.1Hjf>/Kmt2e<tm1.1Hjf> PMID:18952892; Kmt2e<tm1Nik>/Kmt2e<tm1Nik> PMID:18818388
- Krt1: Krt1<tm1Tmm>/Krt1<tm1Tmm> PMID:23132931
- Krt16: Krt16<tm1(KOMP)Vlcg>/Krt16<tm1(KOMP)Vlcg> PMID:22336941
- Lama4: Lama4<tm1Ktry>/Lama4<tm1Ktry> PMID:11809810
- Lamb3: Lamb3<tm1.1Hosc>/Lamb3<tm1.1Hosc> PMID:25350318
- Lamp2: Lamp2<tm1.2Ces>/Y PMID:34459252
- Lats1: Lats1<tm1Tx>/Lats1<tm1Tx> PMID:9988269
- Ldb3: Ldb3<tm1Chen>/Ldb3<tm1Chen> PMID:11696561
- Lgi4: Lgi4<tm1Sjm>/Lgi4<tm1Sjm> PMID:21068328
- Lgr4: Lgr4<tm1.2Knis>/Lgr4<tm1.2Knis> PMID:16785743
- Lhx8: Lhx8<tm1Lmgd>/Lhx8<tm1Lmgd> PMID:10611327; Lhx8<tm1Awan>/Lhx8<tm1Awan> PMID:15217369
- Lin28a: Lin28a<tm1.1Gqda>/Lin28a<tm1.1Gqda> PMID:23666760
- Lmo4: Lmo4<tm1Thr>/Lmo4<tm2Thr> PMID:14966285
- Loxl3: Loxl3<tm1.1Jgao>/Loxl3<tm1.1Jgao> PMID:26307084
- Lpar1: Lpar1<tm1Jch>/Lpar1<tm1Jch> PMID:11087877
- Lrp6: Lrp6<Cd>/Lrp6<Cd> PMID:10545599
- Maf: Maf<Ofl>/Maf<Ofl> PMID:12620964
- Map6: Map6<tm1Job>/Map6<tm1Job> PMID:12231625
- Mbtd1: Mbtd1<tm1Homy>/Mbtd1<tm1Homy> PMID:21252303
- Mcrip1 (MAPK regulated corepressor interacting protein 1): Mcrip1<tm1(KOMP)Vlcg>/Mcrip1<tm1(KOMP)Vlcg> PMID:31240265
- Meg3: Meg3<Gt(pGTi)216Gos>/Meg3<+> PMID:17014736
- Mex3b: Mex3b<tm1.2Mbld>/Mex3b<tm1.2Mbld> PMID:24803656
- Mex3c: Mex3c<Gt(DD0642)Wtsi>/Mex3c<Gt(DD0642)Wtsi> PMID:22357625
- Minute: Minute/Minute<+> PMID:11923202
- Mir127: Mir127<tm1.1Acfs>/Mir127<+> PMID:26138477
- Mirc55: Mirc55<tm1.1Eno>/Mirc55<tm1.1Eno> PMID:18694565
- Mllt3: Mllt3<tm1Thr>/Mllt3<tm1Thr> PMID:12242306
- Mmut: Mmut<tm1Cpv>/Mmut<tm1Cpv> PMID:19088183
- Mn1: Mn1<tm1Ecz>/Mn1<+> PMID:15870292
- Mnt: Mnt<tm1.1Awb>/Mnt<tm1.1Awb> PMID:15028671
- Mospd3: Mospd3<Gt(PT1-ATG)124Wrst>/Mospd3<Gt(PT1-ATG)124Wrst> PMID:15533722
- Mrap: Mrap<tm1.2Geno>/Mrap<tm1.2Geno> PMID:29879378
- mt-Rnr2: mt-Rnr2<m1Dwa> PMID:11106380
- Muts1/14: Muts1/14/Muts1/14
- Myc: Myc<tm1.1(Nmyc1)Fwa>/Myc<tm1.1(Nmyc1)Fwa> PMID:10837031
- Myh11 (myosin, heavy polypeptide 11, smooth muscle): Myh11<tm1Bdr>/Myh11<tm1Bdr> PMID:10854329
- Ncoa6: Ncoa6<tm1Hhs>/Ncoa6<+> PMID:15143190
- Ndn: Ndn<tm1.1Mus>/Ndn<tm1.1Mus> PMID:11115855
- Nedd4l: Nedd4l<tm1Shkr>/Nedd4l<tm1Shkr> PMID:21505443
- Neurog2: Neurog2<tm1Fgu>/Neurog2<tm1Fgu> PMID:9539123; Neurog2<tm4Fgu>/Neurog2<tm4Fgu> PMID:18448566
- Nfe2: Nfe2<tm1Sho>/Nfe2<tm1Sho> PMID:7774011
- Nfib: Nfib<tm1Rmg>/Nfib<+> PMID:15632069
- Nkx2-5: Nkx2-5<tm1.1Burg>/Nkx2-5<+> PMID:28302382
- Nos3: Nos3<tm1Unc>/Nos3<tm1Unc> PMID:15016731
- Notch2: Notch2<tm1Grid>/Notch2<tm1Grid> PMID:11171333
- Nphs1: Nphs1<Gt(pT1Betageo)1Ruiz>/Nphs1<Gt(pT1Betageo)1Ruiz> PMID:12039988; Nphs1<tm1Ktry>/Nphs1<tm1Ktry> PMID:11136707
- Nr1d2: Nr1d2<tm1Dgen>/Nr1d2<tm1Dgen> PMID:27058611; Nr1d2<tm1Dgen>/Nr1d2<+> PMID:27058611
- Nr2f1: Nr2f1<tm1Mjts>/Nr2f1<tm1Mjts> PMID:9271116
- Nr3c1: Nr3c1<tm1Gsc>/Nr3c1<tm1Gsc> PMID:7628695; Nr3c1<tm1Gsc>/Nr3c1<tm1Gsc> PMID:12495930
- Nrk: Nrk<tm1Mkom>/Nrk<tm1Mkom> PMID:21715335; Nrk<tm1Mkom>/Y PMID:21715335
- Nsd2 (nuclear receptor binding SET domain protein 2): Nsd2<tm1Ykan>/Nsd2<tm1Ykan> PMID:19483677
- Ntf3: Ntf3<tm1Lfr>/Ntf3<tm1Lfr> PMID:8208292; Ntf3<tm1Mpin>/Ntf3<tm1Mpin> PMID:8789944
- Ntrk2: Ntrk2<tm1Bbd>/Ntrk2<tm1Bbd> PMID:8402890
- Oca2: Oca2<p-7FR60Lb>/Oca2<p-7FR60Lb> PMID:8601493
- Ola1: Ola1<Gt(OST312288)Lex>/Ola1<Gt(OST312288)Lex> PMID:27481995
- Otx2: Otx2<tm1Sia>/Otx2<+> PMID:7590242
- Oxct1: Oxct1<tm1a(KOMP)Wtsi>/Oxct1<tm1a(KOMP)Wtsi> PMID:21209089
- Parp6: Parp6<em1Msco>/Parp6<em1Msco> PMID:34067418
- Pax3: Pax3<tm1(FOXO1A)Gcg>/Pax3<+> PMID:12242297
- Pax6 (paired box 6): Pax6<Sey-Dey>/Pax6<+> PMID:103464
- Pdgfc (platelet-derived growth factor, C polypeptide): Pdgfc<tm1Nagy>/Pdgfc<tm1Nagy> PMID:15361870
- Pdgfra (platelet derived growth factor receptor, alpha polypeptide): Pdgfra<tm5Sor>/Pdgfra<tm5Sor> PMID:11782318
- Pdlim7: Pdlim7<Gt(OST445990)Lex>/Pdlim7<+> PMID:24278323; Pdlim7<Gt(OST445990)Lex>/Pdlim7<Gt(OST445990)Lex> PMID:24278323
- Pdpn: Pdpn<tm1Acgg>/Pdpn<tm1Acgg> PMID:18265012
- Pex2 (peroxisomal biogenesis factor 2): Pex2<tm1Plf>/Pex2<tm1Plf> PMID:9382874
- Pex7: Pex7<tm1Rjaw>/Pex7<tm1Rjaw> PMID:12915479
- Phf20: Phf20<Gt(XN131)Byg>/Phf20<Gt(XN131)Byg> PMID:22072714
- Pik3ca: Pik3ca<tm1Jdo>/Pik3ca<tm1Jdo> PMID:17540175
- Pitpna: Pitpna<tm1Vab>/Pitpna<tm1Vab> PMID:12788952; Pitpna<Gt(OST1152)Lex>/Pitpna<Gt(OST1152)Lex> PMID:12788952
- Pkhd1: Pkhd1<tm1.1Ggg>/Pkhd1<tm1.1Ggg> PMID:17575307
- Plagl1: Plagl1<tm1Jour>/Plagl1<+> PMID:17084362
- Pls3 (plastin 3 (T-isoform)): Pls3<em1Bult>/Pls3<em1Bult> PMID:37751738; Pls3<em1Bult>/Y PMID:37751738
- Plxnb2: Plxnb2<tm1Matl>/Plxnb2<tm1Matl> PMID:17409257
- Polb (polymerase (DNA directed), beta): Polb<tm1.1Jbsw>/Polb<tm1.1Jbsw> PMID:22493258
- Pou3f1: Pou3f1<tm1Rsd>/Pou3f1<tm1Rsd> PMID:8698235; Pou3f1<tm1Mejr>/Pou3f1<tm1Mejr> PMID:8662541
- Ppp2r5c: Ppp2r5c<Gt(XP0444)Wtsi>/Ppp2r5c<Gt(XP0444)Wtsi> PMID:24425002
- Prokr2: Prokr2<tm1Api>/Prokr2<tm1Api> PMID:16537498
- Prop1: Prop1<tm1Sac>/Prop1<tm1Sac> PMID:15459176
- Psap: Psap<tm1Suz>/Psap<tm1Suz> PMID:8776585
- Ptgs2: Ptgs2<tm1Jed>/Ptgs2<tm1Jed> PMID:7477380; Ptgs2<tm1Unc>/Ptgs2<tm1Unc> PMID:11158594
- Ptprs: Ptprs<tm1Mtr>/Ptprs<tm1Mtr> PMID:10080191
- Pts: Pts<tm1Thny>/Pts<tm1Thny> PMID:12734191
- Raf1: Raf1<tm1Zim>/Raf1<tm1Zim> PMID:9767153
- Ranbp9: Ranbp9<Gt(RHA056)Byg>/Ranbp9<Gt(RHA056)Byg> PMID:21561988; Ranbp9<tm1.1Wyan>/Ranbp9<tm1.1Wyan> PMID:25474150
- Rara: Rara<tm1Ipc>/Rara<tm1Ipc> PMID:8394014
- Rb1: Rb1<tm2.1Fad>/Rb1<tm2.1Fad> PMID:24662053
- Recql4: Recql4<tm1Abe>/Recql4<tm1Abe> PMID:12915449; Recql4<tm1Glu>/Recql4<tm1Glu> PMID:15703196
- rg: rg/rg
- Rhbdf1: Rhbdf1/Hba<tm1(RHBDF1/HBA)Ajhs>/Rhbdf1/Hba<tm1(RHBDF1/HBA)Ajhs> PMID:17218265
- Robo1: Robo1<tm1Phr>/Robo1<tm1Phr> PMID:11734623
- Rtl1: Rtl1<tm1Fuis>/Rtl1<+> PMID:18176565
- Runx1t1: Runx1t1<tm1Fc>/Runx1t1<tm1Fc> PMID:11463846
- Runx3: Runx3<tm1Yito>/Runx3<tm1Yito> PMID:11955451
- Rybp: Rybp<tm1Nisa>/Rybp<+> PMID:16055728
- Ryk: Ryk<tm1Stac>/Ryk<tm1Stac> PMID:10932185
- Scarb1: Scarb1<tm1Kri>/Scarb1<tm1Kri> PMID:10430941
- Scd2: Scd2<tm1Myz>/Scd2<tm1Myz> PMID:16118274
- Scyl2: Scyl2<tm1.2Spel>/Scyl2<tm1.2Spel> PMID:26203146
- Sdccag8: Sdccag8<em1Lji>/Sdccag8<em1Lji> PMID:35503560; Sdccag8<em2Lji>/Sdccag8<em2Lji> PMID:35503560
- Sema3c: Sema3c<tm1.1Jra>/Sema3c<tm1.1Jra> PMID:11688556
- Serpinc1: Serpinc1<tm1Dwr>/Serpinc1<tm1Dwr> PMID:14592998; Serpinc1<tm1Dwr>/Serpinc1<+> PMID:14592998
- Sftpb: Sftpb<tm1Jaw>/Sftpb<tm1Jaw> PMID:7644495
- Sgta: Sgta<tm1.1Drmcr>/Sgta<tm1.1Drmcr> PMID:27358191
- Sh2b1: Sh2b1<tm1Ayos>/Sh2b1<tm1Ayos> PMID:11940664
- Sh2d3c: Sh2d3c<tm1.1Ebp>/Sh2d3c<tm1.1Ebp> PMID:20603213
- Sh3pxd2a (SH3 and PX domains 2A): Sh3pxd2a<Gt(OST445753)Lex>/Sh3pxd2a<Gt(OST445753)Lex> PMID:25259869
- Shank3: Shank3<tm2.1Bux>/Shank3<tm2.1Bux> PMID:30302388
- Sik3: Sik3<tm1Htake>/Sik3<tm1Htake> PMID:22318228; Sik3<tm1Htake>/Sik3<tm1Htake> PMID:22662228
- Sirt1: Sirt1<tm1.1Ygu>/Sirt1<tm1.1Ygu> PMID:17201918
- Slc18a2: Slc18a2<tm1Uhl>/Slc18a2<tm1Uhl> PMID:9275230
- Slc52a3: Slc52a3<tm2a(KOMP)Wtsi>/Slc52a3<tm2a(KOMP)Wtsi> PMID:27272163
- Slc5a3: Slc5a3<tm1Skc>/Slc5a3<tm1Skc> PMID:16174787
- Slc5a7: Slc5a7<tm1Rbl>/Slc5a7<tm1Rbl> PMID:15173594
- Slc7a7: Slc7a7<Gt(OST41878)Lex>/Slc7a7<Gt(OST41878)Lex> PMID:17376816
- Smad2: Smad2<tm4(SMADH3)Rob>/Smad2<tm4(SMADH3)Rob> PMID:15630024
- Smarcad1: Smarcad1<tm1Gos>/Smarcad1<tm1Gos> PMID:10415348
- Smarcc2: Smarcc2<tm1.2Stoy>/Smarcc2<tm1.2Stoy> PMID:23643363
- Snai2: Snai2<tm2Grid>/Snai2<tm2Grid> PMID:17376812
- Snx5: Snx5<Gt(XA155)Byg>/Snx5<Gt(XA155)Byg> PMID:23526992
- Sostdc1: Sostdc1<tm1Noit>/Sostdc1<tm1Noit> PMID:18538759
- Sox10: Sox10<tm5Weg>/Sox10<tm5Weg> PMID:17699610; Sox10<tm4Weg>/Sox10<tm4Weg> PMID:17699610
- Sox17: Sox17<tm1Ysk>/Sox17<+> PMID:28432216
- Sox18: Sox18<Ra-J>/Sox18<Ra-J>
- Sox6: Sox6<tm1Vlf>/Sox6<tm1Vlf> PMID:11702786
- Sppl3: Sppl3<em1Pomz>/Sppl3<em1Pomz> PMID:26851218
- Spta1: Spta1<sph>/Spta1<sph>
- Sptb: Sptb<ja>/Sptb<ja> PMID:6234993; Sptb<ja>/Sptb<ja> PMID:6763106
- Srrm4 (serine/arginine repetitive matrix 4): Srrm4<tm1b(EUCOMM)Wtsi>/Srrm4<tm1b(EUCOMM)Wtsi> PMID:25838543
- Srsf5 (serine and arginine-rich splicing factor 5): Srsf5<em1Nju>/Srsf5<em1Nju> PMID:34622152
- Star: Star<tm1Klp>/Star<tm1Klp> PMID:9326645
- Stim1 (stromal interaction molecule 1): Stim1<Gt(RRS558)Byg>/Stim1<Gt(RRS558)Byg> PMID:18559454
- Suco: Suco<Gt(KST050)Byg>/Suco<Gt(KST050)Byg> PMID:20440000
- Sumo1: Sumo1<Gt(RRQ016)Byg>/Sumo1<+> PMID:16990542; Sumo1<Gt(RRQ016)Byg>/Sumo1<Gt(RRQ016)Byg> PMID:16990542
- Sv2a: Sv2a<tm1Sud>/Sv2a<tm1Sud> PMID:10624962
- Syk: Syk<tm1Tyb>/Syk<tm1Tyb> PMID:7477352
- Syne1: Syne1<tm1.1Mcn>/Syne1<tm1.1Mcn> PMID:19008300
- Synj1: Synj1<tm1Pdc>/Synj1<tm1Pdc> PMID:10535736
- T: T<c>/T<+> PMID:5906493
- Tasp1: Tasp1<tm1.1Jjdh>/Tasp1<tm1.1Jjdh> PMID:16951254
- Tbx1: Tbx1<tm1Dsr>/Tbx1<+> PMID:15469978; Tbx1<tm1.1Dsr>/Tbx1<+> PMID:15469978
- Tcf3: Tcf3<tm1Wein>/Tcf3<tm1Wein> PMID:9372963
- Tet2: Tet2<Gt(Ayu17-449)Imeg>/Tet2<Gt(Ayu17-449)Imeg> PMID:18288583
- Tfap2b (transcription factor AP-2 beta): Tfap2b<tm1Rbu>/Tfap2b<tm1Rbu> PMID:21829553
- Tmem67: Tmem67<tm1Dgen>/Tmem67<tm1Dgen> PMID:21725307
- Tnrc6b: Tnrc6b<Gt(IST12075C8)Tigm>/Tnrc6b<Gt(IST12075C8)Tigm> PMID:28811219
- Tomm5: Tomm5<Gt(OST44663)Lex>/Tomm5<Gt(OST44663)Lex> PMID:22688586
- tp: tp/tp
- Tshz1 (teashirt zinc finger family member 1): Tshz1<tm1Core>/Tshz1<tm1Core> PMID:17586487
- Twsg1: Twsg1<tm1Nosa>/Twsg1<tm1Nosa> PMID:12665593; Twsg1<tm1.1Mboc>/Twsg1<tm1.1Mboc> PMID:15013800
- Ube2w: Ube2w<tm1d(EUCOMM)Wtsi>/Ube2w<tm1d(EUCOMM)Wtsi> PMID:26601958
- Ubl4a: Ubl4a<tm1.2Arte>/Y PMID:26195787; Ubl4a<tm1.2Arte>/Ubl4a<tm1.2Arte> PMID:26195787
- Utf1 (undifferentiated embryonic cell transcription factor 1): Utf1<tm1Okud>/Utf1<tm1Okud> PMID:23874519
- Vangl2: Vangl2<Lp-2J>/Vangl2<+>
- Vax1: Vax1<tm1Grl>/Vax1<tm1Grl> PMID:10601035
- Vegfa: Vegfa<tm1Pec>/Vegfa<tm1Pec> PMID:10229225
- Wnt1: Wnt1<tm1Mrc>/Wnt1<tm1Mrc> PMID:2202907
- Wnt2 (WNT family member 2): Wnt2<tm1.1(rtTA)Eem>/Wnt2<tm1.1(rtTA)Eem> PMID:19686689
- Xlch: Xlch/? PMID:18424640; Xlch/Xlch<+> PMID:18424640
- Zfp148: Zfp148<Gt(XB878)Byg>/Zfp148<Gt(XB878)Byg> PMID:23405202
- Zfp423: Zfp423<Gt(XB409)Byg>/Zfp423<Gt(XB409)Byg> PMID:17521568
- Zfx: Zfx<tm1Dcp>/Y PMID:9187153; Zfx<tm1Dcp>/Zfx<+> PMID:9187153; Zfx<tm1Dcp>/Zfx<tm1Dcp> PMID:9187153
- Zic1: Zic1<tm1Jaru>/Zic1<tm1Jaru> PMID:9412507
